inviable after spore germination, multiple cell divisions, binucleate septated cell
Schizosaccharomyces pombe, PomBase single-locus phenotype annotations

A phenotype in which a spore germinates to produce a cell that contains two nuclei and one or more septa, and undergoes two or more rounds of cell division, and then dies.

Identifier: FYPO:0005088
Synonyms: inviable following spore germination, multiple cell divisions, binucleate septated cell; inviable germinated spore, multiple cell divisions, binucleate septated cell; lethal after spore germination, multiple cell divisions, binucleate septated cell
Parent terms: is a inviable after spore germination, multiple cell divisions

Genes whose perturbation gives this phenotype (1):
- pmh1 (transcription factor TFIIK complex ubiquitin-protein ligase E3 subunit, Pmh1): pmh1delta (deletion, microscopy) PMID:15829570
